# carboxylic acid transmembrane transporter activity

Organism: Homo sapiens
Source: Gene Ontology annotations
Aspect: molecular function
Evidence codes: IBA biological aspect of ancestor; IEA electronic annotation; IMP mutant phenotype; ISS sequence or structural similarity

Enables the transfer of carboxylic acids from one side of a membrane to the other. Carboxylic acids are organic acids containing one or more carboxyl (COOH) groups or anions (COO-).

Genes annotated directly (4):
- ABCB1 (ATP binding cassette subfamily B member 1): enables, IMP (occurs in choroid plexus epithelial cell) PMID:25986174
- ABCC1 (ATP binding cassette subfamily C member 1 (ABCC1 blood group)): enables, IMP (occurs in choroid plexus epithelial cell) PMID:25986174; IBA
- SLC16A1 (solute carrier family 16 member 1): enables, ISS (has target start location external side of plasma membrane; has target end location cytoplasmic side of plasma membrane; has input benzoic acid; occurs in brain microvascular endothelial cell); IEA
- SLC25A21 (solute carrier family 25 member 21): enables, IEA

Further genes annotated to more specific terms (190):
SLC6A14, GRIN3B, GRIA2, SLC10A2, SLC6A17, ABCC3, SLCO1B1, SLC19A2, SLC16A8, SLC27A1, SLC66A1, SLC6A9, SLC25A45, SLC13A2, SLC23A2, SLC38A10, SLC6A6, SLC43A2, SLC7A4, FABP2, SLC35D1, SLC38A9, SLC27A2, MFSD2A, UCP2,
SLC7A10, SLC7A8, ABCD2, SLC1A2, CTNS, SLC1A7, A0AAG2SWV4, SLC5A8, SLC36A4, SLC22A7, ABCG2, SLC19A1, MPC1, SLC16A14, SLC7A14, SLC26A3, SLC32A1, SLC43A3, SLC1A3, SLC25A10, SLC7A7, SLC7A6, SLC13A3, SLC16A13, SLC27A4,
SLC25A15, SLC26A10P, SLC16A11, SLC7A5, SLC15A4, SLC6A12, MPC2, SLC38A8, SLC6A20, SLC27A5, SLC22A9, SLC26A6, ABCD3, GRIN2D, ABCC4, SLC47A1, SLC10A5, SLC38A11, SLC38A2, SLC25A18, GRIN2C, SLC16A6, SLC27A6, FABP1, SLC26A7,
SLC16A7, SLC5A12, SLC16A2, SLC25A2, SLC51B, SLC25A44, SLC25A13, ABCD4, SLC38A1, SLC13A5, TSPO2, GRIA3, SLC35G1, SLC1A4, SLC46A1, SLC6A11, SLC1A6, SLC26A9, SLC38A6, GRIN2B, SLC5A6, SLCO1B7, SLC6A15, SLC1A1, SLC26A4,
GRID2, SLC23A1, SLC25A35, SLC10A3, SLC17A8, SLC25A26, SLC38A4, SLC43A1, SLC10A6, GRIK5, SLC6A5, SFXN1, SLC17A7, SLC38A3, SLC6A7, MFSD12, GRIN2A, ABCC2, SLC66A1LP, SLC16A5, SLC25A22, SLC7A2, SLC38A5, GRIN1, AKR1C4,
SLC36A1, SLCO1B3-SLCO1B7, SLC22A13, SLC26A8, SLC38A7, SLC10A1, SLC25A12, SLC2A1, SLC26A1, ABCD1, SLC17A5, SLC17A6, FABP3, TMEM44, SLC6A8, FABP4, SLCO1A2, SLC25A32, SLC7A11, SLC1A5, SLC3A1, GRIK1, SLC25A1, SFXN5, CEACAM1,
SLC36A3, GRID1, SFXN3, SLC25A29, FABP5, SLC25A11, SLC7A13, GRIN3A, SLC6A1, SLCO1C1, SLC16A12, SLC22A2, ABCB11, SLC26A5, GRIA4, SLC35D2, SLC16A9, SLCO1B3, SLC7A1, ABCC11, SLC16A4, SLC51A, GRIK2, SLC25A38, NHERF1,
SLC36A2, SLC6A13, SLC16A10, GRIK3, SLC7A9, SLC22A6, SLC26A2, SLC6A19, SLC16A3, GRIK4, CD36, GRIA1, MPC1L, SLC7A3, SLC3A2

Identifier: GO:0046943
Parent terms: is a transmembrane transporter activity
Child terms with annotated genes: sulfur amino acid transmembrane transporter activity (11); beta-alanine transmembrane transporter activity (2); proline:proton symporter activity (2); proline:sodium symporter activity (7); dicarboxylic acid transmembrane transporter activity (60); UDP-glucuronate transmembrane transporter activity (2); monocarboxylic acid transmembrane transporter activity (50); L-ascorbate:sodium symporter activity (2); bile acid transmembrane transporter activity (19); tricarboxylic acid transmembrane transporter activity (6); aromatic amino acid transmembrane transporter activity (11); L-amino acid transmembrane transporter activity (64); gamma-aminobutyric acid transmembrane transporter activity (11); glycine transmembrane transporter activity (15); L-ascorbic acid transmembrane transporter activity (2); secondary active monocarboxylate transmembrane transporter activity (17); branched-chain amino acid transmembrane transporter activity (11); alanine transmembrane transporter activity (19); ATPase-coupled carboxylic acid transmembrane transporter activity (4); D-amino acid transmembrane transporter activity (1); arginine:ornithine antiporter activity (2); S-adenosyl-L-methionine:S-adenosyl-L-homocysteine antiporter activity (1)
